Organism: Caenorhabditis elegans
Source: Alliance of Genome Resources curated wild-type expression

Genes expressed here (2):
- egl-18 (Putative transcription factor egl-18): (Nematoda Life Stage, in situ reporter) PMID:11532911
- elt-6 (Transcription factor elt-6): (Nematoda Life Stage, in situ reporter) PMID:11532911

Structure: ABarppaapp
embryonic cell
Identifier: WBbt:0006393
Parent terms: is a embryonic cell
